microRNA set: endothelin receptor signaling pathway
Species: Homo sapiens
Database: miEAA, miRPathDB GO Biological process mature

microRNAs (1):
- hsa-miR-200c-3p
